Organism: Homo sapiens
Source: ChEA3 tissue library, urinary
Content: genes co-expressed with the factor in samples of this tissue

Co-expressed genes (300):
ASS1P2, ALG1L11P, RP11-344P13.3, RP4-592A1.2, RP11-457K10.2, CDC42P6, RP11-91J3.1, ZEB2P1, RP11-386I14.2, SAP30, RCVRN, RP11-668G10.2, AC011242.5, WWP1P1, RP11-64K7.1, RPL5P8, UQCRBP2, RP4-682C21.2, SLC31A1P1, SSX5, RP11-488L18.3, FAM133DP, AC009487.6, HNRNPA3P6, ASS1P6,
HMGB3P3, FTH1P1, AC104651.2, HSP90AA5P, RP11-548K12.1, RP11-512F24.1, NACA3P, CROCCP4, RP1-232L22__B.1, AKR1B10P2, RAB6C, POLR2MP1, AP1B1P2, RP11-674I16.1, AC087499.5, BEND5, ERC2, GAPDHP37, PSMD8P1, ASS1P5, AHCYP7, AK4P3, GPX1P1, TIMM8AP1, RP11-52I18.1,
AK4P6, RP11-548H18.2, EIF2S2P4, RP11-79E3.1, AC016712.2, UBE2D3P2, HSPD1P3, PDCD6IPP1, SULT1C3, GGTLC2, SYN2, GK2, SEC63P1, RPL36AP21, SULT1D1P, HSPD1P1, CYCSP48, RNF7P1, GPX6, ACADL, EIF1AXP1, GAPDHP51, RP11-673E1.3, RP1-179P9.3, AHCYP5,
CCNQP1, ASS1P10, FTH1P2, NUS1P1, YBX1P1, CYP2A7, RP11-76H14.5, NR2E1, ARHGAP42P2, SEPHS2P1, HMGB3P6, AC105402.3, PHB1P21, ANKRD13C, CH17-232I21.1, EEF1DP5, SLITRK3, CYCSP27, SC22CB-1E7.1, PRKAR1AP1, RP11-629O4.1, HSP90AB3P, HSPD1P2, ALDH7A1P3, SPATA2P1,
RP11-760D2.12, RP11-440K22.1, TARDBPP1, EEF1A1P12, RP3-426I6.2, DRC5, DNAJC19P9, RP11-42O15.2, RP11-397E7.2, AC098824.6, RP11-267D19.2, SSX7, RP11-488L18.1, F13B, RAB6D, GGT3P, RPL4P4, RPL7AP60, RP11-544O24.2, BNIP3P1, RP11-451J24.1, COX20P2, RP4-800M22.1, RP11-379K17.5, OR7E162P,
XXBAC-B444P24.10, GSTM5P1, FTH1P5, CTD-2533K21.1, SETP2, AC079753.5, RP11-216M21.9, VDAC1P2, TMSB10P2, RAC1P2, NECAP1P1, RP11-548K12.6, RP3-403A15.1, RP11-967K21.2, AC091304.1, CTD-2031P19.4, RPL41P5, HSPE1P2, GS1-388B5.1, AC015977.5, RP11-178H8.3, ADRA2B, C1DP2, AC006116.22, ASS1P11,
PA2G4P2, CROCCP1, PIN4P1, RP11-438O11.1, CUL3, VDAC1P10, HSPD1P8, PAICSP2, RP11-807E13.3, CCT5P2, GAPDHP44, RP11-6F2.3, UBE2D3P1, TOMM20P2, RP11-80H5.5, COX6CP15, GOLM2P1, RAB1C, RP11-275F13.3, VDAC1P11, RP11-641C17.1, TMEM229A, PDIA3P1, RPL7AP31, ATP6V1E1P1,
RP3-514P16.1, PPIL1P1, HSPA8P7, EIF3LP2, NTRK1, RPL5P33, RP11-482L11.1, CTC-308K20.4, RP11-110J1.2, RP11-746M1.8, SLC9A3P1, RP11-795H16.2, C16orf90, GAS2, RP11-359B20.1, PAQR9, NDUFAF4P1, TUBB4BP7, HSPA9P1, COPS5P1, ASS1P4, ISCA1P1, EEF1A1P16, HSPD1P7, HNRNPA3P1,
RP3-507I15.1, EIF3FP3, C10orf53, CTC-448F2.3, RP11-434I12.5, PEBP1P2, RPL7P11, HSPE1P9, AC000077.2, RP4-753D5.3, RPL7P16, TTBK1, GAPDHP65, SNRPCP8, RP11-58A17.2, SNX25P1, RP11-549B18.3, AC016734.2, RP11-516A11.1, RP11-603K19.1, HNRNPA3P15, PSMC1P10, RP11-571E6.1, TCP1P1, SUCLG2P2,
RP1-97D16.1, AC026271.5, AC007238.1, CYCSP42, RP11-585F1.8, RP11-429H5.1, RPLP0P11, RP11-214N15.5, EXOC5P1, VTI1BP3, RP11-543B16.2, AC105399.2, CLUHP6, CTD-2122P11.1, CTD-2102P23.1, PTGES3P1, RP11-265B8.5, RP11-958J22.2, FCF1P4, AIMP1P1, AC012066.1, RP3-406A7.1, XYLB, RP11-134F2.8, IL5RA,
UBA52P6, CYLC2, THAP12P9, RP11-336N8.2, RP11-680L20.1, CTD-2643K12.1, CTD-2033D24.2, PTMAP8, SKA2P1, LRRC52, HNRNPA3P16, GAPDHP28, MEIOSIN, VWA8P1, RP11-101B14.1, GOT2P2, CTAGE11P, PPP1R1C, RBMX2P2, RP11-472B18.1, CTC-235G5.2, ASS1P7, PABPC1P10, DNAJC8P1, RPS7P4,
RP11-1109M24.14, RPL30P2, RP11-355K23B.1, SRP72P1, API5P1, ENSAP1, RP11-467N20.7, VDAC1P5, DIPK1C, RPL15P1, CBX3P5, HSPD1P5, FAM180B, RP3-510O8.3, RAD51L3-RFFL, KRT26, RPL5P29, GAPDHP63, RP4-796I17.5, MRPL2P1, RP11-54O7.10, HNRNPA3P2, RP11-574F21.3, RPS7P11, PMPCAP1

Transcription factor: SP5 (Sp5 transcription factor)
